Organism: Mus musculus
Source: Mouse Genome Informatics, Mammalian Phenotype annotations of single-gene genotypes

Genes whose perturbation gives this phenotype (9):
- Aldh1b1 (aldehyde dehydrogenase 1 family, member B1): Aldh1b1<tm1.1(KOMP)Vlcg>/Aldh1b1<tm1.1(KOMP)Vlcg> PMID:26518685
- Alx3 (aristaless-like homeobox 3): Alx3<tm1Hubr>/Alx3<tm1Hubr> PMID:21104068
- Bad (BCL2-associated agonist of cell death): Bad<tm1Meg>/Bad<tm1Meg> PMID:18223655
- Col5a3 (collagen, type V, alpha 3): Col5a3<tm1Dgr>/Col5a3<tm1Dgr> PMID:21293061
- Pdx1 (pancreatic and duodenal homeobox 1): Pdx1<tm1Cvw>/Pdx1<+> PMID:20811152
- Sec61a1 (SEC61 translocon subunit alpha 1): Sec61a1<m1Gek>/Sec61a1<m1Gek> PMID:19934005
- Tgfbi (transforming growth factor, beta induced): Tgfbi<tm1Jwu>/Tgfbi<tm1Jwu> PMID:24728038
- Uox (urate oxidase): Uox<em1Cli>/Uox<em1Cli> PMID:28729031
- Upk1a (uroplakin 1A): Upk1a<em2Mgef>/Upk1a<em2Mgef> PMID:36042152

Phenotype: increased pancreatic beta cell apoptosis
increase in the number of pancreatic beta cells undergoing programmed cell death
Identifier: MP:0014117
Parent terms: is a increased apoptosis; is a abnormal pancreatic beta cell apoptosis; is a increased pancreatic islet cell apoptosis
